Disease: vascular skin disease
Species: Mus musculus
Database: Alliance of Genome Resources disease annotations
Description: Skin diseases affecting or involving the cutaneous blood vessels and generally manifested as inflammation, swelling, erythema, or necrosis in the affected area.
Identifier: DOID:9540
Synonyms: vascular skin diseases
Parent terms: is a vascular disease; is a skin disease
Child terms with annotated genes: Behcet's disease (87); temporal arteritis (25); Kawasaki disease (25); urticaria (35); angioedema (12); Takayasu's arteritis (23); pyoderma gangrenosum (3); polyarteritis nodosa (6)
Evidence codes: IEA electronic annotation

Associated genes (1):
- Ager (advanced glycosylation end product-specific receptor): implicated via orthology, IEA based on AGER (Hsa)

Further genes annotated to more specific terms (141):
- Tlr4 (toll-like receptor 4)
- Ccr3 (C-C motif chemokine receptor 3)
- Cyp1a1 (cytochrome P450, family 1, subfamily a, polypeptide 1)
- H2-Q7 (histocompatibility 2, Q region locus 7)
- Hs3st6 (heparan sulfate (glucosamine) 3-O-sulfotransferase 6)
- Icam1 (intercellular adhesion molecule 1)
- H2-D1 (histocompatibility 2, D region locus 1)
- H2-DMb2 (histocompatibility 2, class II, locus Mb2)
- Ngfr (nerve growth factor receptor (TNFR superfamily, member 16))
- Proz (protein Z, vitamin K-dependent plasma glycoprotein)
- Hp (haptoglobin)
- Slc11a1 (solute carrier family 11 (proton-coupled divalent metal ion transporters), member 1)
- Dll1 (delta like canonical Notch ligand 1)
- Serping1 (serine (or cysteine) peptidase inhibitor, clade G, member 1)
- H2-M3 (histocompatibility 2, M region locus 3)
- Crh (corticotropin releasing hormone)
- F5 (coagulation factor V)
- Gstm2 (glutathione S-transferase, mu 2)
- Nod2 (nucleotide-binding oligomerization domain containing 2)
- Nlrc4 (NLR family, CARD domain containing 4)
- Gstm3 (glutathione S-transferase, mu 3)
- H2-Eb1 (histocompatibility 2, class II antigen E beta)
- F12 (coagulation factor XII (Hageman factor))
- Nat3 (N-acetyltransferase 3)
- Nat2 (N-acetyltransferase 2 (arylamine N-acetyltransferase))
- Crp (C-reactive protein, pentraxin-related)
- Sod1 (superoxide dismutase 1, soluble)
- Il4 (interleukin 4)
- H2-M10.1 (histocompatibility 2, M region locus 10.1)
- Kng2 (kininogen 2)
- Adgre5 (adhesion G protein-coupled receptor E5)
- Fut2 (fucosyltransferase 2)
- Csf2 (colony stimulating factor 2 (granulocyte-macrophage))
- H2-K1 (histocompatibility 2, K1, K region)
- H2-Ab1 (histocompatibility 2, class II antigen A, beta 1)
- Sod2 (superoxide dismutase 2, mitochondrial)
- Abcb1a (ATP-binding cassette, sub-family B member 1A)
- Cd40lg (CD40 ligand)
- H2-M2 (histocompatibility 2, M region locus 2)
- Ifng (interferon gamma)
- H2-Q2 (histocompatibility 2, Q region locus 2)
- Pstpip1 (proline-serine-threonine phosphatase-interacting protein 1)
- Ltc4s (leukotriene C4 synthase)
- Il1b (interleukin 1 beta)
- Gfra1 (glial cell line derived neurotrophic factor family receptor alpha 1)
- Selp (selectin, platelet)
- Tlr3 (toll-like receptor 3)
- Tnfrsf1a (tumor necrosis factor receptor superfamily, member 1a)
- H2-M10.4 (histocompatibility 2, M region locus 10.4)
- Chi3l1 (chitinase 3 like 1)
- Mmp2 (matrix metallopeptidase 2)
- Mmp9 (matrix metallopeptidase 9)
- Hspa1a (heat shock protein family A (Hsp70) member 1A)
- Il21r (interleukin 21 receptor)
- Jag1 (jagged 1)
- Fgf2 (fibroblast growth factor 2)
- Irf8 (interferon regulatory factor 8)
- Timp1 (tissue inhibitor of metalloproteinase 1)
- Tlr2 (toll-like receptor 2)
- Cpb2 (carboxypeptidase B2)
- Tgfb1 (transforming growth factor, beta 1)
- Il23r (interleukin 23 receptor)
- Flt1 (FMS-like tyrosine kinase 1)
- Stat3 (signal transducer and activator of transcription 3)
- Hmox1 (heme oxygenase 1)
- Clu (clusterin)
- Adrb2 (adrenergic receptor, beta 2)
- Edn1 (endothelin 1)
- H2-L (histocompatibility 2, D region locus L)
- Adipoq (adiponectin, C1Q and collagen domain containing)
- Hmgb1 (high mobility group box 1)
- H2-Eb2 (histocompatibility 2, class II antigen E beta2)
- Gstm1 (glutathione S-transferase, mu 1)
- H2-Q8 (histocompatibility 2, Q region locus 8)
- Gdnf (glial cell line derived neurotrophic factor)
- Gstm6 (glutathione S-transferase, mu 6)
- Il1rn (interleukin 1 receptor antagonist)
- Fas (Fas cell surface death receptor)
- Ikbkg (inhibitor of kappaB kinase gamma)
- Hspa1l (heat shock protein 1-like)
- Itgam (integrin alpha M)
- Kng1 (kininogen 1)
- Nat1 (N-acetyl transferase 1)
- Xpnpep2 (X-prolyl aminopeptidase (aminopeptidase P) 2, membrane-bound)
- Btnl2 (butyrophilin-like 2)
- Mbl2 (mannose-binding lectin (protein C) 2)
- Il10 (interleukin 10)
- Cd40 (CD40 antigen)
- H2-Q10 (histocompatibility 2, Q region locus 10)
- F7 (coagulation factor VII)
- Nos3 (nitric oxide synthase 3, endothelial cell)
- Ctla4 (cytotoxic T-lymphocyte-associated protein 4)
- Angpt1 (angiopoietin 1)
- Itga2 (integrin alpha 2)
- Vegfa (vascular endothelial growth factor A)
- H2-T23 (histocompatibility 2, T region locus 23)
- H2-Q6 (histocompatibility 2, Q region locus 6)
- Mir155 (microRNA 155)
- H2-M10.2 (histocompatibility 2, M region locus 10.2)
- Il6 (interleukin 6)
- Cfb (complement factor B)
- H2-DMa (histocompatibility 2, class II, locus DMa)
- H2-Q1 (histocompatibility 2, Q region locus 1)
- Eln (elastin)
- Vim (vimentin)
- Ccr5 (C-C motif chemokine receptor 5)
- Pon1 (paraoxonase 1)
- Fcgr2b (Fc receptor, IgG, low affinity IIb)
- Il2 (interleukin 2)
- H2-DMb1 (histocompatibility 2, class II, locus Mb1)
- Ptpn22 (protein tyrosine phosphatase, non-receptor type 22 (lymphoid))
- Ace (angiotensin I converting enzyme)
- Mfge8 (milk fat globule EGF and factor V/VIII domain containing)
- Dhcr7 (7-dehydrocholesterol reductase)
- Mmp3 (matrix metallopeptidase 3)
- H2-Q4 (histocompatibility 2, Q region locus 4)
- Plg (plasminogen)
- Nppb (natriuretic peptide type B)
- Il17a (interleukin 17A)
- Serpine1 (serine (or cysteine) peptidase inhibitor, clade E, member 1)
- Cx3cl1 (C-X3-C motif chemokine ligand 1)
- Tnf (tumor necrosis factor)
- Ccl2 (C-C motif chemokine ligand 2)
- Il18 (interleukin 18)
- Ccl12 (C-C motif chemokine ligand 12)
- Vdr (vitamin D (1,25-dihydroxyvitamin D3) receptor)
- Vwf (Von Willebrand factor)
- Bdnf (brain derived neurotrophic factor)
- Fcgr4 (Fc receptor, IgG, low affinity IV)
- Stat4 (signal transducer and activator of transcription 4)
- Fut2b (fucosyltransferase 2B)
- Ccr2 (C-C motif chemokine receptor 2)
- Abcb1b (ATP-binding cassette, sub-family B member 1B)
- Nlrp3 (NLR family, pyrin domain containing 3)
- Plcg2 (phospholipase C, gamma 2)
- Mlx (MAX-like protein X)
- Myof (myoferlin)
- Fcgr3 (Fc receptor, IgG, low affinity III)
- F2 (coagulation factor II)
- Nlrp12 (NLR family, pyrin domain containing 12)
- Cat (catalase)
